microRNA set: phosphorylase kinase regulator activity (GO:0008607)
Species: Homo sapiens
Database: miEAA, GO Annotations indirect mature

microRNAs (22):
- hsa-miR-3934-3p
- hsa-miR-193b-3p
- hsa-miR-548c-3p
- hsa-miR-6849-3p
- hsa-miR-4768-3p
- hsa-miR-6771-3p
- hsa-miR-3664-3p
- hsa-miR-3622b-3p
- hsa-miR-4293
- hsa-miR-7162-3p
- hsa-miR-3622a-3p
- hsa-miR-3675-3p
- hsa-miR-6765-3p
- hsa-miR-4524b-3p
- hsa-miR-4786-5p
- hsa-miR-1324
- hsa-miR-342-5p
- hsa-miR-544b
- hsa-miR-5583-3p
- hsa-miR-16-5p
- hsa-miR-4433a-3p
- hsa-miR-4684-5p
